Set: Chromosome 1 monosomy 1p
Species: Homo sapiens
Database: Enrichr library Rare Diseases AutoRIF Gene Lists
Set type: genes associated with a disease
Resource: https://amp.pharm.mssm.edu/geneshot/

Genes (32):
ALPL, ANG, ATRX, BRAF, CD68, CDKN2A, CIC, DAXX, EGFR, ERBB2, FUBP1, GFAP, GIP, H3-3A, IDH1, IDH2, KIAA1549, MGMT, MKI67, MMUT, MYC, MYCN, NF1, NOTCH1, OLIG2,
PDGFRA, POLE, PTEN, PTER, REN, TERT, TP53
